Gene list: Hyperinsulinism focal
Species: Homo sapiens
Database: Enrichr library Rare Diseases AutoRIF ARCHS4 Predictions
Set type: genes associated with a disease
Resource: https://amp.pharm.mssm.edu/geneshot/

Genes (200):
ABCD1, ACADVL, ACIN1, AGFG2, AGPAT3, AGT, AKT1, AKT1S1, ALDH4A1, AMDHD2, ANAPC2, ANPEP, ANXA11, AP1B1, AP3D1, APH1A, APOH, ARAP1, ARFGAP1, ARHGEF10L, ARHGEF11, ASGR2, ATP1A1, ATRN, ATXN2L,
ATXN7L3, BAG6, BCL3, C2, C4A, CAPN15, CAPNS1, CARM1, CDC42BPB, CEBPB, CENPB, CERS2, CES2, CFB, CHMP4B, CIC, CLCN7, CLPTM1, CLUH, CTDNEP1, CTDSP1, CTSA, CTSD, CTSZ, CYP27A1,
DLST, DNAJC5, DNM2, DOT1L, EHBP1L1, EPS8L2, ERF, ESRRA, F2, FABP1, FBRS, FCGRT, FLII, FURIN, GAA, GAK, GANAB, GJB1, GNA11, GNB2, GRINA, GRN, H6PD, HDLBP, HIRA,
HNF4A, IGF2R, IL13RA1, ILRUN, INF2, INPPL1, INTS1, ISY1-RAB43, ITIH3, KDM5C, KHNYN, KIAA2013, KIF1C, KLF16, LAMP1, LASP1, LRP10, LRP5, MAFG, MAN2B1, MAP3K11, MAPKAPK2, MGAT1, MGAT4B, MINK1,
MLXIPL, MOGS, MST1, MYO9B, NAGLU, NCOR2, NFE2L1, NOMO1, NOMO2, NOP9, NR1H4, NR1I2, NUCB1, OGDH, OGFR, P4HB, PACSIN2, PBX2, PCK2, PCNX3, PCYT2, PGAP6, PHRF1, PLCB3, PLEKHM2,
PLXNB2, PNPLA6, POR, PPARD, PPP1R12C, PPP6R1, PPP6R2, PRKACA, PRKCSH, PROC, PRRC2A, PSAP, PTPN23, RAB35, RAB5C, RAPGEF1, REXO1, RRBP1, RUSF1, RXRA, SBF1, SBNO2, SCAF1, SDF4, SEC61A1,
SELENOP, SEMA4G, SEPHS2, SEPTIN9, SERPINA1, SERPINF2, SIRPA, SLC16A3, SLC38A10, SLC39A14, SLC39A7, SLC4A2, SMG5, SNX9, SRC, STK40, SUPT6H, SURF4, SZRD1, TAOK2, TBC1D9B, TFE3, TGOLN2, TICAM1, TJP2,
TM9SF4, TMBIM1, TMEM127, TMEM214, TMEM259, TMEM37, TMEM63B, TNFRSF14, TNIP1, TOM1, TPCN1, TRIM25, U2AF2, UPF1, USF2, USP19, VASP, VAV2, VPS37C, WDR81, WDTC1, ZDHHC5, ZNF710, ZNF865, ZSWIM8
